Disease: distal arthrogryposis type 2B
Species: Rattus norvegicus
Database: Rat Genome Database disease ontology annotations
Description: A distal arthrogryposis characterized by contractures of the distal joints of the limbs, triangular face, downslanting palpebral fissures, small mouth, and high arched palate.
Identifier: DOID:0111599
Synonyms: arthrogryposis multiplex congenita, type 2B; DA2B; distal arthrogryposis multiplex congenita, type 2B; distal arthrogryposis multiplex congenita type II, with craniofacial abnormalities; Freeman-Sheldon syndrome variant; FSSV
Parent terms: is a Distal Arthrogryposis Type 2
Child terms with annotated genes: distal arthrogryposis type 2B1 (3); distal arthrogryposis type 2B2 (1); distal arthrogryposis type 2B3 (1); Distal Arthrogryposis Type 2B4 (1)
Evidence codes: ISO sequence orthology

Genes annotated directly (4):
- Myh3 (myosin heavy chain 3): ISO from ClinVar PMID:16642020; ISO PMID:18695058
- Tnni2 (troponin I2, fast skeletal type): ISO from CTD; ISO from ClinVar PMID:17194691
- Tnnt3 (troponin T3, fast skeletal type): ISO PMID:12865991
- Tpm2 (tropomyosin 2): ISO from ClinVar PMID:25741868
